Organism: Homo sapiens
Source: Harmonizome dataset GO Biological Process Annotations 2015
Set type: biological process

Genes (14):
- ARNT (aryl hydrocarbon receptor nuclear translocator)
- ENTPD5 (ectonucleoside triphosphate diphosphohydrolase 5)
- GAPDHS (glyceraldehyde-3-phosphate dehydrogenase, spermatogenic)
- GCK (glucokinase)
- GPD1 (glycerol-3-phosphate dehydrogenase 1)
- HIF1A (hypoxia inducible factor 1 subunit alpha)
- HTR2A (5-hydroxytryptamine receptor 2A)
- IGF1 (insulin like growth factor 1)
- INS (insulin)
- INSR (insulin receptor)
- MLXIPL (MLX interacting protein like)
- P2RX7 (purinergic receptor P2X 7)
- PRKAA1 (protein kinase AMP-activated catalytic subunit alpha 1)
- PRKAA2 (protein kinase AMP-activated catalytic subunit alpha 2)

Set: positive regulation of glycolytic process
Any process that activates or increases the frequency, rate or extent of glycolysis. (Gene Ontology, GO_0045821)
Link: http://amigo.geneontology.org/amigo/term/GO:0045821
